Organism: Drosophila melanogaster
Source: Gene Ontology annotations
Aspect: biological process
Evidence codes: IBA biological aspect of ancestor; IDA direct assay; IEA electronic annotation; ISM sequence model

Genes annotated directly (16):
- ft (fat): involved in, IDA PMID:15240556; IBA
- cno (canoe): involved in, IBA
- stan (starry night): involved in, IBA
- Cad99C (Cadherin 99C): involved in, IBA; ISM PMID:11162110
- shg (shotgun): involved in, IDA PMID:17113384; IBA
- CadN2 (Cadherin-N2): involved in, ISM PMID:11162110
- Cad86C (Cadherin 86C): involved in, IBA; ISM PMID:11162110
- kug (kugelei): involved in, IBA; ISM PMID:11162110
- ds (dachsous): involved in, IDA PMID:15240556; IBA
- Cad88C (Cadherin 88C): involved in, ISM PMID:11162110
- CadN (Cadherin-N): involved in, IDA PMID:17320070; IEA
- Cals (Calsyntenin): involved in, ISM PMID:11162110
- Cad74A (Cadherin 74A): involved in, IDA PMID:17113384; IBA
- Cad87A (Cadherin 87A): involved in, ISM PMID:11162110
- Cad96Cb (Cadherin 96Cb): involved in, ISM PMID:11162110
- Cad89D (Cadherin 89D): involved in, IBA; ISM PMID:11162110

GO term: cell-cell adhesion mediated by cadherin
The attachment of one cell to another cell via a cadherin, transmembrane proteins having repeating extracellular calcium ion binding domains.
Identifier: GO:0044331
Parent terms: is a cell-cell adhesion
